Gene list: Bundibugyo ebolavirus matrix protein (gene: VP40)
Species: Homo sapiens
Database: Enrichr library Virus-Host PPI P-HIPSTer 2020
Set type: human proteins that interact, or are predicted to interact, with a virus or viral protein
Resource: http://phipster.org/

Genes (19):
- TERF2 (telomeric repeat binding factor 2)
- SRC (SRC proto-oncogene, non-receptor tyrosine kinase)
- YWHAE (tyrosine 3-monooxygenase/tryptophan 5-monooxygenase activation protein epsilon)
- STAT3 (signal transducer and activator of transcription 3)
- CDK2 (cyclin dependent kinase 2)
- TRIB3 (tribbles pseudokinase 3)
- BAG3 (BAG cochaperone 3)
- FN1 (fibronectin 1)
- GRB2 (growth factor receptor bound protein 2)
- YWHAH (tyrosine 3-monooxygenase/tryptophan 5-monooxygenase activation protein eta)
- EZR (ezrin)
- YWHAG (tyrosine 3-monooxygenase/tryptophan 5-monooxygenase activation protein gamma)
- YWHAB (tyrosine 3-monooxygenase/tryptophan 5-monooxygenase activation protein beta)
- YWHAZ (tyrosine 3-monooxygenase/tryptophan 5-monooxygenase activation protein zeta)
- YWHAQ (tyrosine 3-monooxygenase/tryptophan 5-monooxygenase activation protein theta)
- GSK3B (glycogen synthase kinase 3 beta)
- STAT1 (signal transducer and activator of transcription 1)
- SFN (stratifin)
- EGFR (epidermal growth factor receptor)
